# GOCC_AUTOLYSOSOME_MEMBRANE

Organism: Homo sapiens
Source: MSigDB 2026.2.Hs, GO cellular component

autolysosome membrane

Members (8):
- STX17 (syntaxin 17)
- HLA-DRB1 (major histocompatibility complex, class II, DR beta 1)
- RAB30 (RAB30, member RAS oncogene family)
- HLA-DRA (major histocompatibility complex, class II, DR alpha)
- RAB39A (RAB39A, member RAS oncogene family)
- RAB39B (RAB39B, member RAS oncogene family)
- HLA-DRB3 (major histocompatibility complex, class II, DR beta 3)
- PLEKHM1 (pleckstrin homology and RUN domain containing M1)

Exact source: GO:0120281
